Organism: Macaca mulatta
Source: Gene Ontology annotations
Aspect: biological process
Evidence codes: IBA biological aspect of ancestor; IEA electronic annotation

Genes annotated directly (3):
- EPS8 (EGFR pathway substrate 8, signaling adaptor): involved in, IEA
- NCKAP1L (NCK associated protein 1 like): involved in, IEA
- ENAH (ENAH actin regulator): involved in, IBA

GO term: actin polymerization-dependent cell motility
A process involved in the controlled movement of a bacterial cell powered by the continuous polymerization of actin at one pole of the cell.
Identifier: GO:0070358
Synonyms: cell motility by actin tail formation
Parent terms: is a cell motility
